Organism: Gallus gallus
Source: Gene Ontology annotations
Aspect: biological process
Evidence codes: IEA electronic annotation

Genes annotated directly (2):
- FEM1B (fem-1 homolog B): involved in, IEA
- LGALS3 (galectin 3): involved in, IEA

Further genes annotated to more specific terms (16):
BRCA1, FAIM2, FGB, FGG, GPX1, HMOX1, LOC107049501, LOC378902, PARK7, RFFL, RNF34, SFRP1, SFRP2, THBS1, TMBIM1, TNFAIP3

GO term: regulation of extrinsic apoptotic signaling pathway via death domain receptors
Any process that modulates the frequency, rate or extent of extrinsic apoptotic signaling pathway via death domain receptors.
Identifier: GO:1902041
Parent terms: is a regulation of extrinsic apoptotic signaling pathway
Regulates: regulates extrinsic apoptotic signaling pathway via death domain receptors
Child terms with annotated genes: negative regulation of extrinsic apoptotic signaling pathway via death domain receptors (14); positive regulation of extrinsic apoptotic signaling pathway via death domain receptors (2); regulation of TRAIL-activated apoptotic signaling pathway (1)
